Disease: foveal hypoplasia 2
Species: Danio rerio
Database: Alliance of Genome Resources disease annotations
Description: A retinal disease characterized by foveal hypoplasia with decreased visual acuity and nystagmus that has material basis in homozygous or compound heterozygous mutation in the SLC38A8 gene on chromosome 16q23.3. Optic nerve decussation defects and anterior segment dysgenesis are also frequently seen.
Identifier: DOID:0070531
Synonyms: FHONDA; FOVEAL HYPOPLASIA 2 AND OPTIC NERVE MISROUTING WITH OR WITHOUT ANTERIOR SEGMENT DYSGENESIS; FOVEAL HYPOPLASIA 2 WITH OR WITHOUT OPTIC NERVE MISROUTING AND/OR ANTERIOR SEGMENT DYSGENESIS; Foveal Hypoplasia and Anterior Segment Dysgenesis; FOVEAL HYPOPLASIA AND OPTIC NERVE MISROUTING WITH OR WITHOUT ANTERIOR SEGMENT DYSGENESIS; FOVEAL HYPOPLASIA - OPTIC NERVE DECUSSATION DEFECT - ANTERIOR SEGMENT DYSGENESIS SYNDROME
Parent terms: is a autosomal recessive disease; is a retinal disease; is a Foveal Hypoplasia; is a Eye Abnormalities
Evidence codes: IEA electronic annotation

Associated genes (2):
- slc38a8a (solute carrier family 38 member 8a): implicated via orthology, IEA based on SLC38A8 (Hsa), Slc38a8 (Mmu)
- slc38a8b (solute carrier family 38 member 8b): implicated via orthology, IEA based on SLC38A8 (Hsa), Slc38a8 (Mmu)
